# nuclear cap binding complex

Organism: Caenorhabditis elegans
Source: Gene Ontology annotations
Aspect: cellular component
Evidence codes: IBA biological aspect of ancestor; IEA electronic annotation; NAS non-traceable author statement

A conserved heterodimeric protein complex that binds to the 5' terminal cap structure m7G(5')ppp(5')N of nascent eukaryotic RNA polymerase II transcripts such as pre-mRNA and U snRNA. The consists of proteins known as CBP20 and CBP80, binds to cap structures in the nucleus, and is involved in pre-mRNA splicing, 3'-end formation, and RNA nuclear export.

Genes annotated directly (2):
- ncbp-2 (Nuclear cap-binding protein subunit 2): part of, NAS PMID:20436454; IEA; IBA
- ncbp-1 (Nuclear cap-binding protein subunit 1): part of, NAS PMID:20436454; IEA; IBA

Identifier: GO:0005846
Synonyms: nuclear CBC
Parent terms: is a RNA cap binding complex
